Organism: Homo sapiens
Source: Gene Ontology annotations
Aspect: biological process
Evidence codes: IDA direct assay; IEA electronic annotation; IPI physical interaction; NAS non-traceable author statement; TAS traceable author statement

Genes annotated directly (13):
- ATP6V1D (ATPase H+ transporting V1 subunit D): involved in, NAS PMID:32001091
- TMEM9 (transmembrane protein 9): involved in, IDA PMID:30374053
- ATP6V1H (ATPase H+ transporting V1 subunit H): involved in, NAS PMID:32001091
- ATP6V1F (ATPase H+ transporting V1 subunit F): involved in, NAS PMID:32001091
- ATP6V0C (ATPase H+ transporting V0 subunit c): involved in, NAS PMID:32001091
- FASLG (Fas ligand): involved in, IEA
- ATP6V0B (ATPase H+ transporting V0 subunit b): involved in, NAS PMID:32001091
- RNASEK (ribonuclease K): involved in, IPI with ATP6AP1 PMID:26212330; NAS PMID:32001091
- CLCN3 (Cl-/H+ antiporter 3): involved in, TAS PMID:12471024
- ATP6V0A1 (ATPase H+ transporting V0 subunit a1): involved in, NAS PMID:32001091
- ATP6AP2 (ATPase H+ transporting accessory protein 2): involved in, NAS PMID:32001091
- ATP6AP1 (ATPase H+ transporting accessory protein 1): involved in, NAS PMID:32001091
- ATP6V1A (ATPase H+ transporting V1 subunit A): involved in, NAS PMID:32001091

Complexes and other annotated entities (1):
- Vacuolar proton translocating ATPase complex, ATP6V0A1 variant: involved in, NAS PMID:32001091

GO term: endosomal lumen acidification
Any process that reduces the pH of the endosomal lumen, corresponding to an increase in hydrogen ion concentration.
Identifier: GO:0048388
Parent terms: is a intracellular pH reduction; part of endosome organization
